Organism: Bos taurus
Source: Gene Ontology annotations
Aspect: biological process
Evidence codes: IEA electronic annotation; ISS sequence or structural similarity

Genes annotated directly (2):
- POU4F2 (POU class 4 homeobox 2): involved in, IEA
- TUBB3 (tubulin beta 3 class III): involved in, IEA; ISS

Further genes annotated to more specific terms (1):
NRP2

GO term: dorsal root ganglion development
The process whose specific outcome is the progression of a dorsal root ganglion over time, from its formation to the mature structure.
Identifier: GO:1990791
Synonyms: DRG development
Parent terms: is a ganglion development
Child terms with annotated genes: dorsal root ganglion morphogenesis (1)
